Disease: chronic inflammatory demyelinating polyradiculoneuropathy
Species: Xenopus tropicalis
Database: Alliance of Genome Resources disease annotations
Description: An autoimmune disease of peripheral nervous system that is characterized by inflammation of nerve roots and peripheral nerves and destruction of the fatty protective covering (myelin sheath) over the nerves. This affects how fast the nerve signals are transmitted and leads to loss of nerve fibers.
Identifier: DOID:5213
Synonyms: chronic inflammatory demyelinating polyneuropathy; chronic inflammatory polyradiculoneuropathies; Chronic Inflammatory Polyradiculoneuropathy; Chronic Inflammatory Polyradiculopathies; Chronic Inflammatory Polyradiculopathy; CIDP
Parent terms: is a autoimmune disease of peripheral nervous system; is a polyradiculoneuropathy; is a demyelinating polyneuropathy
Evidence codes: IEA electronic annotation

Associated genes (1):
- mmp9.2 (matrix metallopeptidase 9 gene 2): marker via orthology, IEA based on MMP9 (Hsa)
